GO term: ubiquitin-like modifier activating enzyme activity
Species: Pseudomonas aeruginosa PAO1
Database: Gene Ontology annotations
Description: Catalysis of the activation of small proteins, such as ubiquitin or ubiquitin-like proteins, through the formation of an ATP-dependent high-energy thiolester bond.
Identifier: GO:0008641
Parent terms: is a ligase activity, forming carbon-sulfur bonds; is a catalytic activity, acting on a protein; is a ATP-dependent activity
Aspect: molecular function
Evidence codes: IEA electronic annotation

Genes annotated directly (3):
- PA1164 (hypothetical protein): enables, IEA
- PA2103 (molybdopterin biosynthesis protein MoeB): enables, IEA
- moeB (molybdopterin biosynthesis protein MoeB): enables, IEA
